Organism: Homo sapiens
Source: miEAA, NPInter precursor

microRNAs (4):
- hsa-mir-6838
- hsa-mir-29c
- hsa-mir-107
- hsa-mir-196a-2

microRNA set: S1PR1
